# hsa-miR-517a-3p

Organism: Homo sapiens
Source: ENCORI (starBase), predicted sites supported by Argonaute CLIP-seq

Targets (193):
USP7, BAHCC1, DIP2A, TGFBR2, PCDH11X, C3orf52, PHF13, AC015813.2, RASGRF2, JAKMIP2, ZNF468, SLIT2, FAM53B, PPP2R2C, FOXK1, NFIB, ANKRD49, SACS, TRIM68, NCLN, LRATD2, QKI, TADA2B, JPH1, KIF3B,
TAB2, KLF10, CDC50A, IRAK1, GRAMD1A, PAX6, ARCN1, PRUNE1, SLC7A5, CACUL1, UNC119B, LDLR, LPCAT1, ABI3BP, ABL2, RRP1B, UBP1, ZFAND6, COX18, PSMD7, PRKCH, PRTG, BICD2, OLR1, NFIA,
FBXO34, ATRN, ACAT1, TMEM150C, ZCCHC12, DYM, ATRX, ZNF562, TFAP2C, ZNF107, ZC3H15, SYNJ2BP, ANKRD11, PPIL2, FOXC1, RYBP, CBX7, ISL1, TULP4, AC132217.2, BHLHE41, SEC11A, PRMT1, NFIC, CLIC4,
KCNJ2, MADD, MFAP3, WBP1L, IGF2, FOXJ3, GRK3, PEX5, DBN1, JMJD8, ZNF264, ATP6V0A2, C1orf159, RFK, GUSB, SMU1, PBXIP1, AMMECR1, AL138752.2, RSRP1, GTF2F1, CCND3, SPECC1L, RNF125, SRSF1,
SH3TC2, USP1, HELZ, EIF2S3, PHLDB2, MTAP, STOM, PDPR, TMEM127, CPNE8, GID8, CDKN2A, WNT5A, TNIP1, PSMD8, EREG, PLXNA2, RPS2, SASH1, AKIRIN1, DOCK4, ALCAM, GATD1, VSIG10, COXFA4,
AP1S2, PPP6C, ADAM9, ETNK1, XYLT2, PCSK9, MCM2, DOLPP1, CEBPA, SLITRK1, DGCR2, SMIM14, AGPAT3, EFHD2, DOC2A, DCP1A, TET3, TNKS, ZNF480, ZNF521, R3HDM2, TOMM5, YDJC, UBA52, CBX6,
SLC46A1, EPC1, FOXN3, IGF1R, FEM1C, STAU1, TMEM209, RALGAPA1, H2AZ2, PPARA, TSKU, FERMT2, ARPC1A, AL513165.2, HOXA5, CARNMT1, PDE4D, CTTN, EIF4G3, ARHGEF26, MSL1, METTL16, ACTR3B, JUN, PLP2,
DNAJB5, ALDH5A1, PTK2B, APBB2, MANEAL, DNAJC18, NFYA, SEPTIN11, PALM2AKAP2, VPS37B, NUP42, HNRNPU, B4GALT5, TEAD1, LDB3, YEATS2, SIN3B, CCDC47
